microRNA set: GO0030539 male genitalia development
Species: Rattus norvegicus
Database: miEAA, miRWalk GO mature

microRNAs (1):
rno-miR-7a-5p
